# protein N-acetylglucosaminyltransferase complex (GO:0017122)

Organism: Homo sapiens
Source: miEAA, GO Annotations indirect mature

microRNAs (58):
hsa-miR-424-5p, hsa-miR-6739-5p, hsa-miR-3153, hsa-miR-5584-5p, hsa-miR-141-3p, hsa-miR-1256, hsa-miR-92a-3p, hsa-miR-3179, hsa-miR-107, hsa-miR-4668-5p, hsa-miR-6733-5p, hsa-miR-4694-3p, hsa-miR-627-5p, hsa-miR-6734-5p, hsa-miR-26a-5p, hsa-miR-541-5p, hsa-miR-15b-5p, hsa-miR-526b-5p, hsa-miR-937-5p, hsa-miR-16-5p, hsa-miR-4776-5p, hsa-miR-125a-5p, hsa-miR-6079, hsa-miR-4441, hsa-miR-497-5p,
hsa-miR-6754-5p, hsa-miR-195-5p, hsa-miR-3616-3p, hsa-miR-4287, hsa-miR-9500, hsa-miR-15a-5p, hsa-miR-671-5p, hsa-miR-6834-5p, hsa-miR-486-3p, hsa-miR-6828-5p, hsa-miR-200a-3p, hsa-miR-34c-3p, hsa-miR-8081, hsa-miR-1226-5p, hsa-miR-512-5p, hsa-miR-6757-3p, hsa-miR-4271, hsa-miR-211-3p, hsa-miR-5702, hsa-miR-548c-3p, hsa-miR-7850-5p, hsa-miR-5093, hsa-miR-3154, hsa-miR-3619-3p, hsa-miR-4270,
hsa-miR-103a-3p, hsa-miR-4761-3p, hsa-miR-432-5p, hsa-miR-6838-5p, hsa-miR-651-3p, hsa-miR-6743-5p, hsa-miR-4721, hsa-miR-4688
